Lichenification
Homo sapiens, Harmonizome dataset DisGeNET Gene-Phenotype Associations

Thickening and hardening of the epidermis seen with exaggeration of normal skin lines. (Human Phenotype Ontology, HP_0100725)

Link: https://www.disgenet.org/browser/0/1/0/C0023653
Set type: phenotype
Association: gene-phenotype associations curated from genetic association studies
Measurement: genetic association by data aggregation from genome-wide association and other genetic association studies

Genes (12):
CARD14 CD28 CSTA CTLA4 FLT4 GJC2 HLA-DRA LBR NTRK1 OSMR TNFRSF1B VEGFC
